Organism: Homo sapiens
Source: GenCC gene-disease validity submissions

Genes (1):
- TULP1 (TUB like protein 1): strong (autosomal recessive, Labcorp Genetics (formerly Invitae)) PMID:8606774 PMID:9462751; definitive (autosomal recessive, G2P) PMID:9462750 PMID:9462751; strong (autosomal recessive, PanelApp Australia) PMID:15024725 PMID:15557452

Disease: retinitis pigmentosa 14
Identifier: MONDO:0010827
